Organism: Homo sapiens
Source: Enrichr library Rummagene transcription factors
Set type: gene sets mined from supplementary tables of open-access papers
Resource: https://rummagene.com/

Genes (28):
BMAL2, ETV5, FLI1, FOS, FOXC2, FOXF1, GLIS3, HIC1, JUN, KLF4, MAFB, MITF, NCOA2, NFIC, NR2F1, NR3C1, OSR1, SMAD3, SMAD4, STAT5A, TBX3, TFAP2A, TFE3, ZBTB1, ZBTB10,
ZNF24, ZNF697, ZNF706

Gene list: PMC8479788-mmc3.xlsx-Sheet1-AHR AHR
Study: PMC8479788
